desoxypeganine
Homo sapiens, Probes & Drugs

Targets (7):
- ACHE (acetylcholinesterase (Yt blood group)): biochemical pActivity 5.62
- BCHE (butyrylcholinesterase): biochemical pActivity 7.4
- CYP3A4 (cytochrome P450 family 3 subfamily A member 4): biochemical pActivity 4.5
- FTL (ferritin light chain): biochemical pActivity 4.55
- KMT2A (lysine methyltransferase 2A): biochemical pActivity 4.4
- LMNA (lamin A/C): biochemical pActivity 5.0
- MEN1 (menin 1): biochemical pActivity 4.4
